Gene list: PMC6547541-13059 2019 1713 MOESM2 ESM.xlsx-Clo DN-Unnamed 47
Species: Homo sapiens
Database: Enrichr library Rummagene signatures
Study: PMC6547541
Set type: gene sets mined from supplementary tables of open-access papers
Resource: https://rummagene.com/

Labelled down (27):
SRCAP PIP5K1C RPS6KB2 ZBTB16 TAF1D SMPDL3B TICAM1 PLEC MAPK7 ZFAND3 PCNX3 TMEM129 RBPJ TP53INP1 POLR2H RPS2 TOMM40 RLIM POLR2A STOX1 TRIM62 U2AF2 OPLAH SPRY1 RB1CC1
SEC24B SAMHD1
